Gene set: OVCAR-4 cell
Species: Homo sapiens
Database: Enrichr library Tissue Protein Expression from ProteomicsDB
Set type: proteins with high abundance in a cell line or tissue by mass spectrometry
Resource: https://www.proteomicsdb.org/

Genes (301):
ABCC9, ADGB, AFTPH, AIFM3, AMIGO3, ANP32D, APBB2, APH1A, APOL4, APOL6, ARG2, ARHGAP21, ARID4B, ARMS2, ART5, ATP1A2, B4GALT7, BMP3, BNC2, BORA, BRI3, BSX, BTN2A1, C10orf90, CACNA1A,
CAPN14, CBY3, CCDC154, CCDC54, CCNB3, CCNE1, CCNP, CCNYL1, CD40, CDH3, CDH6, CDKN2A, CELSR1, CENPM, CEP20, CEP295, CEP89, CERS1, CERS4, CFAP299, CFAP70, CHPF2, CKS1B, CLP1, CNGB1,
CNIH3, CNOT6, CPA4, CPT1C, CUX2, CYP2C18, DCAF12L1, DCHS2, DCUN1D4, DDIT4L, DENND1B, DLG5, DNAAF1, DNAI7, DNAJB7, DNALI1, DNASE1L3, DUSP13B, E2F3, ELOVL7, ERICH1, ERMAP, ETAA1, FABP6, FADS3,
FAM110C, FAM151B, FAM174A, FAM9B, FAT2, FBF1, FBXL5, FBXO41, FIRRM, FOXO6, FOXRED2, FSTL5, GABBR2, GK5, GLB1L3, GLDC, GLMP, GLRX2, GRAMD2B, GSC2, GTPBP10, GTPBP8, HAS2, HDAC9, HEMK1,
HHIP, HMGCR, HOXB9, HSF4, ICAM5, ID2, IFNAR2, IFT74, IGSF9, IL31, IL31RA, IMMP2L, IQCE, IQCF3, IQCH, ITGA8, ITGB6, ITGB8, KCNAB3, KCND3, KCNH7, KCNIP4, KCNV2, KCTD1, KDM2A,
KDM3A, KIAA1328, KIAA1614, KIF19, KIFC3, KLF7, KLHL14, KLRC3, KLRG2, KRCC1, KRT26, LACTBL1, LCT, LEPROT, LIAT1, LIN7A, LINC00310, LINC00470, LINGO3, LMO4, LMOD3, LRIG1, LRRC24, LRRC34, LYRM1,
LYST, MAD2L2, MAPK6, MASTL, MBTPS1, MCM8, MDH1B, MED26, MEIS3P2, MFRP, MICAL2, MINDY4B, MPP7, MRPS18C, MTMR2, MUC16, MUL1, MYO1H, MYT1L, NANOS1, NAV1, NDST1, NEK8, NELL1, NEURL2,
NIPA1, NKAIN1, NLRP1, NME9, NOD2, NPR1, NPTX2, NR2F6, NRSN2, OPHN1, OR10C1, OR10X1, OR2S2, PALM3, PAQR4, PATJ, PDGFD, PDZD2, PEX7, PGR, PIK3C2B, PITPNM1, PITX2, PNRC1, POLH,
PORCN, POT1, POU3F3, PRADC1, PRDM9, PRM2, PROM1, PRRX2, PVRIG, RAB11FIP4, RAD54B, RASAL1, RASL10B, REPS2, RGPD3, RNF6, RP1, RTP3, RYR2, SCARF2, SCT, SDHAF3, SEMA4F, SFTPB, SH2D6,
SH2D7, SH3D19, SHISA3, SIGLEC12, SIRPG, SIX6, SLC10A3, SLC25A25, SLC25A26, SLC29A2, SLC33A2, SLC34A2, SLC35B3, SLC39A10, SLC45A3, SLC50A1, SLC5A3, SLC8A1, SOCS7, SPATS1, SPHK2, STAP2, STRC, STX19, SYS1,
SYTL1, TBC1D8B, TCTN3, THEMIS, TMCO5B, TMEM238, TMEM39B, TMPRSS2, TNFRSF11A, TPCN1, TRHDE, TRIM9, TRMT2A, TRPS1, TRUB2, TTC28, TTK, USH2A, USP31, USP33, VTCN1, VWA3A, WDFY4, WDR25, XIAP,
YEATS2, YPEL1, ZBTB39, ZBTB4, ZC3H11D, ZFP28, ZMYND19, ZNF148, ZNF20, ZNF248, ZNF273, ZNF292, ZNF354A, ZNF43, ZNF439, ZNF517, ZNF548, ZNF577, ZNF581, ZNF653, ZNF761, ZNF765, ZNF768, ZNF816, ZNF865,
ZSWIM5
